Set: PMC5606074-12957 2017 1244 MOESM2 ESM.xlsx-Down gene-Unnamed 1
Species: Homo sapiens
Database: Enrichr library Rummagene signatures
Study: PMC5606074
Set type: gene sets mined from supplementary tables of open-access papers
Resource: https://rummagene.com/

Labelled down (129):
- AR (androgen receptor)
- ARNT (aryl hydrocarbon receptor nuclear translocator)
- ARX (aristaless related homeobox)
- ATF1 (activating transcription factor 1)
- ATF2 (activating transcription factor 2)
- ATF3 (activating transcription factor 3)
- ATF4 (activating transcription factor 4)
- ATF6 (activating transcription factor 6)
- BCL6 (BCL6 transcription repressor)
- CDX1 (caudal type homeobox 1)
- CEBPA (CCAAT enhancer binding protein alpha)
- CEBPB (CCAAT enhancer binding protein beta)
- CEBPD (CCAAT enhancer binding protein delta)
- CEBPE (CCAAT enhancer binding protein epsilon)
- CEBPG (CCAAT enhancer binding protein gamma)
- CREB1 (cAMP responsive element binding protein 1)
- CREM (cAMP responsive element modulator)
- CTNNB1 (catenin beta 1)
- DLX5 (distal-less homeobox 5)
- E2F1 (E2F transcription factor 1)
- E2F4 (E2F transcription factor 4)
- E2F6 (E2F transcription factor 6)
- EGR1 (early growth response 1)
- ELK1 (ETS transcription factor ELK1)
- EPAS1 (endothelial PAS domain protein 1)
- ERG (ETS transcription factor ERG)
- ESR1 (estrogen receptor 1)
- ESR2 (estrogen receptor 2)
- ETS1 (ETS proto-oncogene 1, transcription factor)
- ETS2 (ETS proto-oncogene 2, transcription factor)
- ETV4 (ETS variant transcription factor 4)
- FLI1 (Fli-1 proto-oncogene, ETS transcription factor)
- FOS (Fos proto-oncogene, AP-1 transcription factor subunit)
- FOSB (FosB proto-oncogene, AP-1 transcription factor subunit)
- FOXA2 (forkhead box A2)
- FOXM1 (forkhead box M1)
- FOXO1 (forkhead box O1)
- FOXO3 (forkhead box O3)
- FOXO4 (forkhead box O4)
- GATA4 (GATA binding protein 4)
- GLI1 (GLI family zinc finger 1)
- GLI2 (GLI family zinc finger 2)
- HBP1 (HMG-box transcription factor 1)
- HIF1A (hypoxia inducible factor 1 subunit alpha)
- HNF1A (HNF1 homeobox A)
- HNF1B (HNF1 homeobox B)
- HNF4A (hepatocyte nuclear factor 4 alpha)
- HOXA5 (homeobox A5)
- HOXC8 (homeobox C8)
- HOXD3 (homeobox D3)
- JUN (Jun proto-oncogene, AP-1 transcription factor subunit)
- JUND (JunD proto-oncogene, AP-1 transcription factor subunit)
- KLF6 (KLF transcription factor 6)
- LEF1 (lymphoid enhancer binding factor 1)
- MAZ (MYC associated zinc finger protein)
- MITF (melanocyte inducing transcription factor)
- MYB (MYB proto-oncogene, transcription factor)
- MYBL2 (MYB proto-oncogene like 2)
- MYOD1 (myogenic differentiation 1)
- NFAM1 (NFAT activating protein with ITAM motif 1)
- NFATC1 (nuclear factor of activated T cells 1)
- NFATC2 (nuclear factor of activated T cells 2)
- NFE2L2 (NFE2 like bZIP transcription factor 2)
- NFIA (nuclear factor I A)
- NFIC (nuclear factor I C)
- NFKB1 (nuclear factor kappa B subunit 1)
- NFKB2 (nuclear factor kappa B subunit 2)
- NFYA (nuclear transcription factor Y subunit alpha)
- NFYB (nuclear transcription factor Y subunit beta)
- NOTCH1 (notch receptor 1)
- NOTCH2 (notch receptor 2)
- NOTCH3 (notch receptor 3)
- NOTCH4 (notch receptor 4)
- NR1H2 (nuclear receptor subfamily 1 group H member 2)
- NR1H3 (nuclear receptor subfamily 1 group H member 3)
- NR2E1 (nuclear receptor subfamily 2 group E member 1)
- NR2F2 (nuclear receptor subfamily 2 group F member 2)
- NR5A1 (nuclear receptor subfamily 5 group A member 1)
- OLIG1 (oligodendrocyte transcription factor 1)
- PAX1 (paired box 1)
- PAX3 (paired box 3)
- PAX4 (paired box 4)
- PAX6 (paired box 6)
- PDX1 (pancreatic and duodenal homeobox 1)
- PGR (progesterone receptor)
- POU1F1 (POU class 1 homeobox 1)
- POU2F1 (POU class 2 homeobox 1)
- POU2F2 (POU class 2 homeobox 2)
- PPARA (peroxisome proliferator activated receptor alpha)
- PPARD (peroxisome proliferator activated receptor delta)
- PPARG (peroxisome proliferator activated receptor gamma)
- RARA (retinoic acid receptor alpha)
- RARB (retinoic acid receptor beta)
- RARG (retinoic acid receptor gamma)
- RBPJ (recombination signal binding protein for immunoglobulin kappa J region)
- REL (REL proto-oncogene, NF-kB subunit)
- RELA (RELA proto-oncogene, NF-kB subunit)
- RXRA (retinoid X receptor alpha)
- RXRB (retinoid X receptor beta)
- SMAD1 (SMAD family member 1)
- SMAD2 (SMAD family member 2)
- SMAD3 (SMAD family member 3)
- SMAD4 (SMAD family member 4)
- SMAD5 (SMAD family member 5)
- SMAD7 (SMAD family member 7)
- SP1 (Sp1 transcription factor)
- SP2 (Sp2 transcription factor)
- SP3 (Sp3 transcription factor)
- SPI1 (Spi-1 proto-oncogene)
- SREBF1 (sterol regulatory element binding transcription factor 1)
- SREBF2 (sterol regulatory element binding transcription factor 2)
- SRF (serum response factor)
- STAT1 (signal transducer and activator of transcription 1)
- STAT3 (signal transducer and activator of transcription 3)
- STAT5A (signal transducer and activator of transcription 5A)
- STAT5B (signal transducer and activator of transcription 5B)
- TBP (TATA-box binding protein)
- TCF7 (transcription factor 7)
- TCF7L2 (transcription factor 7 like 2)
- TEAD1 (TEA domain transcription factor 1)
- TFAP2A (transcription factor AP-2 alpha)
- TP53 (tumor protein p53)
- TP73 (tumor protein p73)
- USF1 (upstream transcription factor 1)
- USF2 (upstream transcription factor 2, c-fos interacting)
- VDR (vitamin D receptor)
- WT1 (WT1 transcription factor)
- YY1 (YY1 transcription factor)
- ZNF148 (zinc finger protein 148)
